Organism: Drosophila melanogaster
Source: FlyBase gene groups

Members (3):
- Psn (Presenilin)
- Spp (Signal peptide peptidase)
- SppL (Signal peptide peptidase-like)

Gene group: A22 aspartic endopeptidases (A22P)
Identifier: FBgg0001404
Parent terms: subgroup of Aspartic peptidases (APEPT)
